Gene set: 20220088-SuppTable3
Species: Homo sapiens
Database: Harmonizome dataset GeneSigDB Published Gene Signatures
Study: PMID:20220088
Link: http://genesigdb.org/genesigdb/signaturedetail.jsp?signatureId=20220088-SuppTable3
Set type: PubMedID
Association: gene-PubMedID associations by PubMedID of publication reporting gene signature
Measurement: association by data aggregation

Genes (60):
POU2AF1, NFIA, HEY1, CDKL2, HAL, TRIM32, CD40LG, KIAA1671, PVALB, KCNK5, ANKRD55, CHI3L2, TSPAN12, NFATC1, TOX2, ELAPOR1, TJP2, ST8SIA1, ERICH5, NTRK3, CNKSR3, TVP23C, ATP5IF1, CDK5R1, CNIH3,
SLC9A9, CEP128, CXCR5, IL17A, GNG4, PTPN14, MS4A1, SMAD1, TEAD1, CAV1, DCBLD1, NCKAP1, PHEX, GFOD1, TSHR, CHGB, FAM43A, FZD3, CR2, PAWR, DBH-AS1, COL6A3, WWOX, IGHM, MTUS1,
CD200, KSR2, PEG10, CDH2, CXCL13, IL21, HEYL, ALDH5A1, PLXDC1, RAI2
